Organism: Xenopus laevis
Source: Alliance of Genome Resources disease annotations
Evidence codes: IEA electronic annotation

Associated genes (1):
- aldh18a1.L (aldehyde dehydrogenase 18 family member A1 L homeolog): implicated via orthology, IEA based on ALDH18A1 (Hsa)

Further genes annotated to more specific terms (1):
pycr1.L

Disease: autosomal recessive cutis laxa type III
A cutis laxa characterized by a progeria-like appearance, ophthalmologic abnormalities, large and late-closing fontanel, joint hyperlaxity, athetoid movements, hyperreflexia, growth retardation, intellectual deficit, developmental delay, corneal clouding, and cataract.
Identifier: DOID:0070143
Synonyms: corneal clouding, cutis laxa, mental retardation; cutis laxa, corneal clouding, and mental retardation; cutis laxa-corneal clouding-intellectual disability syndrome; De Barsy Moens Diercks syndrome; De Barsy syndrome; progeroid syndrome of De Barsy
Parent terms: is a intellectual disability; is a syndrome; is a Autosomal Recessive Cutis Laxa; is a Corneal Opacity
Child terms with annotated genes: autosomal recessive cutis laxa type IIIA (1); autosomal recessive cutis laxa type IIIB (1)
